# negative regulation of ERK1 and ERK2 cascade

Organism: Homo sapiens
Source: Gene Ontology annotations
Aspect: biological process
Evidence codes: IBA biological aspect of ancestor; IDA direct assay; IEA electronic annotation; IGI genetic interaction; IMP mutant phenotype; ISS sequence or structural similarity

Any process that stops, prevents, or reduces the frequency, rate or extent of signal transduction mediated by the ERK1 and ERK2 cascade.

Genes annotated directly (55):
- SEMA6A (semaphorin 6A): involved in, IDA (occurs in endothelial cell of umbilical vein; part of cellular response to vascular endothelial growth factor stimulus) PMID:21536891
- SPRY2 (sprouty RTK signaling antagonist 2): involved in, IMP (occurs in adult endothelial progenitor cell) PMID:20489163; IDA (occurs in endothelial cell of umbilical vein; part of cellular response to vascular endothelial growth factor stimulus) PMID:21536891; ISS (occurs in cardiocyte); ISS; 1 more
- PTPN2 (protein tyrosine phosphatase non-receptor type 2): involved in, ISS; IBA
- DAB2IP (DAB2 interacting protein): involved in, IDA PMID:19903888
- GSTP1 (glutathione S-transferase pi 1): involved in, IDA PMID:11408560
- MIR133A1 (microRNA 133a-1): involved in, ISS (part of myotube differentiation)
- ADIPOQ (adiponectin, C1Q and collagen domain containing): involved in, IDA PMID:12070119
- NHERF1 (NHERF family PDZ scaffold protein 1): involved in, IDA PMID:20012548
- SPRED3 (sprouty related EVH1 domain containing 3): involved in, ISS; IBA
- FBLN1 (fibulin 1): involved in, IDA PMID:11792823
- SPRY1 (sprouty RTK signaling antagonist 1): involved in, ISS (occurs in fibroblast of cardiac tissue); ISS; IBA
- RPS6KA6 (ribosomal protein S6 kinase A6): involved in, ISS
- WNK2 (WNK lysine deficient protein kinase 2): involved in, IMP PMID:17667937
- SPRED1 (sprouty related EVH1 domain containing 1): involved in, ISS; IBA; IEA
- PSCA (prostate stem cell antigen): involved in, IDA PMID:25680266
- MIR200C (microRNA 200c): acts upstream of, IMP (part of negative regulation of vascular endothelial growth factor receptor signaling pathway) PMID:24205206
- MIR138-1 (microRNA 138-1): acts upstream of, IMP (part of negative regulation of osteoblast differentiation; occurs in mesenchymal stem cell of the bone marrow) PMID:21444814
- PIN1 (peptidylprolyl cis/trans isomerase, NIMA-interacting 1): involved in, IDA PMID:20179103
- PTPRC (protein tyrosine phosphatase receptor type C): involved in, ISS (occurs in T cell; occurs in membrane raft; part of regulation of T cell receptor signaling pathway); IEA
- EMILIN1 (elastin microfibril interfacer 1): involved in, ISS (occurs in aortic valve leaflet; part of aortic valve morphogenesis; part of negative regulation of transforming growth factor beta receptor signaling pathway); IEA
- DUSP26 (dual specificity phosphatase 26): involved in, IDA PMID:16581800
- DUSP6 (dual specificity phosphatase 6): involved in, IMP PMID:18771677; IBA; IEA
- DUSP3 (dual specificity phosphatase 3): involved in, IDA PMID:11085983; IBA
- MIR133B (microRNA 133b): involved in, ISS (part of myotube differentiation)
- DUSP9 (dual specificity phosphatase 9): involved in, IBA
- DUSP4 (dual specificity phosphatase 4): involved in, IMP PMID:7535768
- ITGB1BP1 (integrin subunit beta 1 binding protein 1): involved in, IDA PMID:20616313
- RANBP9 (RAN binding protein 9): involved in, IMP PMID:23118896
- EZR (ezrin): involved in, IMP (happens during negative regulation of T cell receptor signaling pathway) PMID:20551903
- MIR21 (microRNA 21): involved in, IDA PMID:20483747
- DUSP7 (dual specificity phosphatase 7): involved in, IBA
- MIR221 (microRNA 221): involved in, IDA (occurs in adult endothelial progenitor cell) PMID:23333386
- FLCN (folliculin): involved in, ISS
- PTPN1 (protein tyrosine phosphatase non-receptor type 1): involved in, ISS; IBA; IEA
- LYN (LYN proto-oncogene, Src family tyrosine kinase): involved in, ISS
- EPHA4 (EPH receptor A4): involved in, IDA PMID:29093007
- TNIP1 (TNFAIP3 interacting protein 1): involved in, IDA PMID:12220502; IBA
- MIR503 (microRNA 503): involved in, IGI with RNAcentral:URS00000F0F49_9606 (occurs in pulmonary artery endothelial cell) PMID:23263626
- SPRED2 (sprouty related EVH1 domain containing 2): involved in, ISS; IBA; IEA
- SIRPA (signal regulatory protein alpha): involved in, ISS (occurs in macrophage; part of cellular response to lipopolysaccharide)
- LMO3 (LIM domain only 3): involved in, IDA (has input PPARG) PMID:23823477
- GPER1 (G protein-coupled estrogen receptor 1): involved in, IMP PMID:23840305
- SYNJ2BP (synaptojanin 2 binding protein): involved in, IDA PMID:24025447
- MISO1 (mitochondrial inner membrane subdomain organizer 1): involved in, IDA PMID:20680465
- GBP1 (guanylate binding protein 1): involved in, IMP (happens during negative regulation of T cell receptor signaling pathway) PMID:24337748
- MIR185 (microRNA 185): involved in, IDA (occurs in aortic smooth muscle cell) PMID:28277742
- MIR205 (microRNA 205): acts upstream of, IMP (occurs in prostate gland) PMID:23974361
- DLG1 (discs large MAGUK scaffold protein 1): involved in, IMP (happens during negative regulation of T cell receptor signaling pathway) PMID:20551903
- MIR424 (microRNA 424): involved in, IGI with RNAcentral:URS00000F6E49_9606 (occurs in pulmonary artery endothelial cell) PMID:23263626
- PTPRR (protein tyrosine phosphatase receptor type R): involved in, IMP PMID:21724833
- SPRY3 (sprouty RTK signaling antagonist 3): involved in, ISS; IBA
- SPRY4 (sprouty RTK signaling antagonist 4): involved in, IBA
- PHB1 (prohibitin 1): involved in, IMP (occurs in endothelial cell of umbilical vein) PMID:24732013
- DUSP10 (dual specificity phosphatase 10): involved in, ISS (occurs in intestinal epithelial cell); IEA
- XBP1 (X-box binding protein 1): involved in, IDA PMID:26315405

Genes annotated directly: involved in, ISS; IEA (6):
- CNKSR3 (CNKSR family member 3)
- DUSP29 (dual specificity phosphatase 29)
- EPHB2 (EPH receptor B2)
- RGS14 (regulator of G protein signaling 14)
- SMAD4 (SMAD family member 4)
- TLR4 (toll like receptor 4)

Genes annotated directly: involved in, IEA (13):
- ACE2 (angiotensin converting enzyme 2)
- ATF3 (activating transcription factor 3)
- CHRNA10 (cholinergic receptor nicotinic alpha 10 subunit)
- CHRNA9 (cholinergic receptor nicotinic alpha 9 subunit)
- CRYBA1 (crystallin beta A1)
- CSK (C-terminal Src kinase)
- DAB2 (DAB adaptor protein 2)
- DUSP1 (dual specificity phosphatase 1)
- EIF3A (eukaryotic translation initiation factor 3 subunit A)
- ERRFI1 (ERBB receptor feedback inhibitor 1)
- KLF4 (KLF transcription factor 4)
- NLRP6 (NLR family pyrin domain containing 6)
- SIRT3 (sirtuin 3)

Complexes and other annotated entities (2):
- hsa-miR-23b-3p: acts upstream of, IDA (occurs in prostate gland) PMID:23074286
- Hsa-Mir-34-P1_5p (mature (guide)): involved in, IDA PMID:20299489

Identifier: GO:0070373
Synonyms: down regulation of ERK1 and ERK2 cascade; down-regulation of ERK1 and ERK2 cascade; downregulation of ERK1 and ERK2 cascade; negative regulation of ERK1 and ERK2 signaling pathway; negative regulation of ERK1 and ERK2 signalling pathway; negative regulation of ERK1/2 cascade
Parent terms: is a negative regulation of MAPK cascade; is a regulation of ERK1 and ERK2 cascade
Regulates: negatively regulates ERK1 and ERK2 cascade
